microRNA set: STK4
Species: Homo sapiens
Database: miEAA, NPInter mature

microRNAs (21):
- hsa-miR-101-3p
- hsa-miR-1244
- hsa-miR-1283
- hsa-miR-1285-3p
- hsa-miR-142-3p
- hsa-miR-154-3p
- hsa-miR-182-3p
- hsa-miR-224-3p
- hsa-miR-302a-3p
- hsa-miR-302b-3p
- hsa-miR-302c-3p
- hsa-miR-302d-3p
- hsa-miR-3165
- hsa-miR-3202
- hsa-miR-324-3p
- hsa-miR-373-3p
- hsa-miR-374a-3p
- hsa-miR-374b-3p
- hsa-miR-520d-3p
- hsa-miR-550a-5p
- hsa-miR-612
